XPA (Homo sapiens): relations recorded in curated interaction databases

XPA interacts with ARID3A (IntAct/BioGRID) [PMID 32296183]; ARIH2 (BioGRID) [PMID 31253590]; ATF2 (BIND) [PMID 15546613]; ATM (BioGRID/HPRD) [PMID 16540648]; ATR (BioGRID/HPRD) [PMID 16540648, 23178497]; AURKA (IntAct/BioGRID) [PMID 24412244]; BMPR1A (IntAct/BioGRID) [PMID 24412244]; BRD4 (BioGRID) [PMID 32416067]; BUB1 (IntAct/BioGRID) [PMID 24412244]; CDC5L (BioGRID) [PMID 35831314]; CDC7 (BioGRID) [PMID 35271311]; CDK7 (BioGRID) [PMID 35271311]; CEP164 (BioGRID) [PMID 19197159]; DDB1 (BioGRID) [PMID 19056823]; DDB2 (BioGRID/HPRD) [PMID 19056823]; DDX39A (BioGRID) [PMID 32393512]; DLC1 (IntAct/BioGRID) [PMID 24412244]; DVL3 (IntAct/BioGRID) [PMID 32296183]; E2F1 (BIND) [PMID 11799067]; E2F4 (BIND) [PMID 11799067, 15525513, 15782160]; ECI2 (BioGRID) [PMID 33961781]; ENSA (BioGRID) [PMID 33961781]; EP300 (BioGRID) [PMID 11268218]; ERCC1 (IntAct/DIP/BioGRID/HPRD) [PMID 7598728, 7876167, 7891694, 8197174, 8972858, 9013642 and 11 more]; ERCC2 (BioGRID) [PMID 18597777].
XPA interacts with ERCC4 (IntAct/BioGRID) [PMID 9013642, 26186194, 28514442, 33961781]; ERCC5 (BioGRID) [PMID 35831314]; ERCC6 (BioGRID/HPRD) [PMID 8999876, 20541997]; FBXW7 (IntAct/BioGRID) [PMID 24412244]; FOSL1 (DIP) [PMID 7876167]; GPN1 (IntAct/BioGRID) [PMID 11058119]; GTF2E2 (BioGRID/HPRD) [PMID 7876263]; GTF2H1 (BioGRID/HPRD) [PMID 9698541, 11259578]; H1-2 (IntAct/BioGRID) [PMID 30021884]; HERC2 (IntAct/DIP/BioGRID) [PMID 20304803, 23178497, 33961781]; HMCES (BioGRID) [PMID 33961781]; HMGB1 (BioGRID) [PMID 19446504]; HNF4A (BIND) [PMID 14988562]; HNRNPCL1 (BioGRID) [PMID 33961781]; JUN (BIND) [PMID 15546613]; KLHL21 (BioGRID) [PMID 33961781]; MECP2 (BIND) [PMID 14633992]; MEOX2 (BioGRID) [PMID 32296183]; MLH1 (IntAct/BioGRID) [PMID 24412244]; MLH3 (IntAct/BioGRID) [PMID 24412244]; MSH2 (BioGRID) [PMID 19468048]; MSH3 (BioGRID) [PMID 19468048]; MUTYH (IntAct/BioGRID) [PMID 24412244]; NCOR1 (BIND) [PMID 15729358]; NCOR2 (BIND) [PMID 15729358].
XPA interacts with NDEL1 (IntAct/BioGRID) [PMID 25416956, 32296183]; NEURL4 (BioGRID) [PMID 33961781]; NRAS (IntAct/BioGRID) [PMID 24412244]; NUP43 (IntAct/BioGRID) [PMID 26186194, 28514442, 33961781]; PCNA (BioGRID) [PMID 23152873]; PDGFRL (IntAct/BioGRID) [PMID 24412244]; PIAS2 (BIND) [PMID 15580267]; PICK1 (IntAct/BioGRID) [PMID 32296183]; PLRG1 (BioGRID) [PMID 35831314]; PMS2 (IntAct/BioGRID) [PMID 24412244]; POLR1C (IntAct/BioGRID) [PMID 32296183]; POLR1G (IntAct) [PMID 11058119]; POLR2A (BIND/BioGRID) [PMID 15899964, 16916636]; PRDM16 (BioGRID) [PMID 32296183]; PRKDC (IntAct/DIP/BioGRID/HPRD) [PMID 16540648, 20304803]; PRPF19 (BioGRID) [PMID 35831314]; PSMB1 (IntAct/BioGRID) [PMID 32296183]; RASSF1 (IntAct/HPRD) [PMID 10888881]; RB1 (IntAct/BioGRID) [PMID 24412244]; RBL2 (BIND) [PMID 15525513]; RHOU (BioGRID) [PMID 26598620]; RMDN1 (BioGRID) [PMID 33961781]; RPA1 (IntAct/DIP/BioGRID/HPRD) [PMID 7565690, 7665601, 7700386, 7876167, 8972858, 9535929 and 7 more]; RPA2 (IntAct/DIP/BioGRID/HPRD) [PMID 7565690, 7700386, 7876167, 8972858, 9535929, 10982866 and 8 more]; RPA3 (BioGRID) [PMID 33961781, 35831314].
XPA interacts with RPA4 (BioGRID/HPRD) [PMID 7565690]; RPS27A (DIP) [PMID 20304803]; S100A2 (BioGRID) [PMID 33961781]; SIRT1 (IntAct) [PMID 20670893]; SKIL (IntAct/BioGRID) [PMID 32296183]; SMAD2 (IntAct/BioGRID) [PMID 24412244]; SNPH (IntAct/BioGRID) [PMID 32296183]; SNX27 (BioGRID) [PMID 34315543]; SNX3 (BioGRID) [PMID 33961781]; SPTA1 (BioGRID) [PMID 16889989]; SRC (IntAct/BioGRID) [PMID 24412244]; STK11 (IntAct/BioGRID) [PMID 24412244]; TAF1 (BIND) [PMID 12808131, 15899964]; TBC1D7 (IntAct/BioGRID) [PMID 32296183]; TOP3A (BioGRID) [PMID 33961781]; TRIM27 (IntAct/BioGRID) [PMID 25416956, 32296183]; TWNK (BioGRID) [PMID 33961781]; UBA52 (DIP) [PMID 20304803]; UBB (DIP) [PMID 20304803]; UBC (IntAct/DIP) [PMID 20304803]; VPS26C (IntAct/BioGRID) [PMID 32296183]; XAB2 (IntAct/BioGRID/HPRD) [PMID 10944529]; XPC (BioGRID) [PMID 12486030, 17154534]; XPO1 (BioGRID) [PMID 26673895]; ZNF267 (HPRD) [PMID 11058119].
XPA interacts with ZNF518A (IntAct/BioGRID) [PMID 26186194, 28514442]; ZNF655 (IntAct/BioGRID) [PMID 32296183]; ZRANB1 (BioGRID) [PMID 35944360].
XPA is in a complex with ERCC1 (CORUM) [PMID 8197175, 8972858]; ERCC4 (CORUM) [PMID 8197175]; RPA1 (CORUM) [PMID 8972858].